Organism: Homo sapiens
Source: GenCC gene-disease validity submissions

Genes (1):
- RPS6KA3 (ribosomal protein S6 kinase A3): definitive (x-linked, ClinGen) PMID:10094187 PMID:11113183; strong (x-linked, Genomics England PanelApp); strong (x-linked, Labcorp Genetics (formerly Invitae)) PMID:9837815 PMID:12210291; supportive (x-linked, Orphanet) PMID:20301520; 2 more

Disease: Coffin-Lowry syndrome
Identifier: MONDO:0010561
